Organism: Homo sapiens
Source: Human Phenotype Ontology gene annotations

Genes with this phenotype in their diseases (9):
- AHDC1 (AT-hook DNA binding motif containing 1): AHDC1-related intellectual disability-obstructive sleep apnea-mild dysmorphism syndrome (ORPHA:412069, occasional); AHDC1-related intellectual disability - obstructive sleep apnea - mild dysmorphism syndrome (OMIM:615829, 4/15)
- DOCK6 (dedicator of cytokinesis 6): Adams-Oliver syndrome 2 (OMIM:614219, occasional)
- GRIA3 (glutamate ionotropic receptor AMPA type subunit 3): X-linked intellectual disability due to GRIA3 mutations (ORPHA:364028, occasional)
- GRM1 (glutamate metabotropic receptor 1): autosomal recessive spinocerebellar ataxia 13 (OMIM:614831, 5/7)
- OPHN1 (oligophrenin 1): intellectual developmental disorder, X-linked, syndromic, Billuart type (OMIM:300486, 1/5); X-linked intellectual disability-cerebellar hypoplasia syndrome (ORPHA:137831, occasional)
- PDGFRB (platelet derived growth factor receptor beta): acroosteolysis-keloid-like lesions-premature aging syndrome (OMIM:601812, 1/4)
- SNX14 (sorting nexin 14): Intellectual disability-coarse face-macrocephaly-cerebellar hypotrophy syndrome (ORPHA:397709, occasional)
- TMTC3 (transmembrane O-mannosyltransferase targeting cadherins 3): lissencephaly 8 (OMIM:617255, 1/9)
- ZSWIM6 (zinc finger SWIM-type containing 6): Acromelic frontonasal dysplasia (ORPHA:1827, occasional); acromelic frontonasal dysostosis (OMIM:603671, 1/4)

Phenotype: Retrocerebellar cyst
Identifier: HP:0006951
Parent terms: is a Cerebellar cyst
